Organism: Homo sapiens
Source: Harmonizome dataset GeneSigDB Published Gene Signatures
Set type: PubMedID
Association: gene-PubMedID associations by PubMedID of publication reporting gene signature
Measurement: association by data aggregation

Genes (23):
H2AZ2, EXOSC7, NUTF2, ID2, WSB1, FABP3, FANCG, H2AX, ID3, POR, FDPS, MEF2D, PRIM2, FADS1, CKLF, EIF4G1, PLA2R1, FAXDC2, CDCA4, SELENBP1, FARSB, PRG2, SFTPB

Gene set: 19930681-Table2-2
Study: PMID:19930681
Link: http://genesigdb.org/genesigdb/signaturedetail.jsp?signatureId=19930681-Table2-2
